Organism: Homo sapiens
Source: Human Reference Atlas ASCT+B tables
Organ: placenta
References: https://doi.org/10.1177/1933719118756745; https://doi.org/10.1186/s13287-018-0962-6; https://doi.org/10.1093/humrep/det285

Gene markers (4):
- EPCAM (epithelial cell adhesion molecule)
- FUT4 (fucosyltransferase 4)
- KRT18 (keratin 18)
- KRT19 (keratin 19)

Cell type: endometrial epithelial cell, placenta
Located in: endometrial gland
